Organism: Homo sapiens
Source: DISEASES (Jensen lab), knowledge channel; confidence from 1 to 5

Genes annotated directly: confidence 5, MedlinePlus | confidence 4, UniProtKB-KW (18):
- SP6 (Sp6 transcription factor)
- AMBN (ameloblastin)
- ACP4 (acid phosphatase 4)
- WDR72 (WD repeat domain 72)
- AMTN (amelotin)
- GPR68 (G protein-coupled receptor 68)
- ODAPH (odontogenesis associated phosphoprotein)
- ENAM (enamelin)
- AMELX (amelogenin X-linked)
- SACK1H (scaffolding CK1 anchoring protein H)
- LAMB3 (laminin subunit beta 3)
- SLC24A4 (solute carrier family 24 member 4)
- RELT (RELT TNF receptor)
- FAM20A (FAM20A golgi associated secretory pathway pseudokinase)
- KLK4 (kallikrein related peptidase 4)
- MMP20 (matrix metallopeptidase 20)
- DLX3 (distal-less homeobox 3)
- ITGB6 (integrin subunit beta 6)

Genes annotated directly: confidence 4, UniProtKB-KW (7):
- SLC10A7 (solute carrier family 10 member 7)
- CNNM4 (cyclin and CBS domain divalent metal cation transport mediator 4)
- LTBP3 (latent transforming growth factor beta binding protein 3)
- SLC13A5 (solute carrier family 13 member 5)
- PEX1 (peroxisomal biogenesis factor 1)
- ROGDI (rogdi atypical leucine zipper)
- PEX6 (peroxisomal biogenesis factor 6)

Genes annotated directly: confidence 5, MedlinePlus (6):
- LAMA3 (laminin subunit alpha 3)
- ARHGAP6 (Rho GTPase activating protein 6)
- COL17A1 (collagen type XVII alpha 1 chain)
- LAMC2 (laminin subunit gamma 2)
- COL7A1 (collagen type VII alpha 1 chain)
- KLF14 (KLF transcription factor 14)

Term: ICD10:K004
